Hartnup disease
Homo sapiens, Orphanet rare diseases and associated genes

A rare metabolic disorder belonging to the neutral aminoacidurias, mainly characterized by skin photosensitivity, ocular and neuropsychiatric features, due to abnormal renal and gastrointestinal transport of neutral amino acids (tryptophan, alanine, asparagine, glutamine, histidine, isoleucine, leucine, phenylalanine, serine, threonine, tyrosine and valine).

Identifier: ORPHA:2116
Parent terms: is a Disorder of neutral amino acid transport; is a Genetic photodermatosis; is a Neurometabolic disease; is a Rare syndromic intellectual disability without multiple congenital anomalies/dysmorphic syndrome; is a Nephropathy secondary to a storage or other metabolic disease; is a Rare photodermatosis

Associated genes (2):
- SLC6A19 (solute carrier family 6 member 19): disease-causing germline mutation(s), PMID:15286787 PMID:15286788
- CLTRN (collectrin, amino acid transport regulator): disease-causing germline mutation(s), PMID:31520464
